microRNA set: RP11-582J16.5
Species: Homo sapiens
Database: miEAA, NPInter precursor

microRNAs (1):
- hsa-mir-6807
